Organism: Homo sapiens
Source: Harmonizome dataset GWASdb SNP-Disease Associations
Set type: disease
Association: gene-disease associations by manual GWAS curation
Measurement: genetic association by data aggregation from genome-wide association and other genetic association studies

Genes (60):
ABO, ANXA11, TSBP1, BTNL2, CDH4, HLA-DRA, PLAC9, GRIK4, PPTC7, ROBO2, PHACTR2, LDB2, KIF26B, TBC1D22A, LUZP2, PCSK6, NUTM1, IKZF5, DAAM1, ERC2, AGTR1, ARPC1A, MYL2, MYO1D, STIM1,
L3HYPDH, GLIS3, PRAG1, LINGO2, NNT, CALN1, STK32B, FRMD4A, PTPRM, ZNF385D, BSN, PLGRKT, ZNF451, WWOX, MACROD2, BEST3, MORN5, STMN2, TP73, ZPBP, MTCH1, LOC401324, CTNNA2, FNDC1, CDC42BPA,
ASTN2, LDLRAD3, TMEM44, ST8SIA5, APCDD1L, NTN1, MSRA, PRR5L, MS4A10, CSMD1

Gene list: hypersensitivity reaction type iv disease
Link: http://jjwanglab.org/gwasdb/gwasdb2/gwasdb2/go_trait/DOID:2916
